# SH3 domain binding

Organism: Homo sapiens
Source: Gene Ontology annotations
Aspect: molecular function
Evidence codes: IDA direct assay; IEA electronic annotation; IPI physical interaction; ISS sequence or structural similarity; NAS non-traceable author statement; TAS traceable author statement

Binding to a SH3 domain (Src homology 3) of a protein, small protein modules containing approximately 50 amino acid residues found in a great variety of intracellular or membrane-associated proteins.

Genes annotated directly (46):
- ABI1 (abl interactor 1): enables, IPI with FNBP1L PMID:19798448; IEA
- ABI2 (abl interactor 2): enables, TAS PMID:8649853; IEA
- ADAM12 (ADAM metallopeptidase domain 12): enables, IPI with SH3D19 PMID:15280379
- ADAM15 (ADAM metallopeptidase domain 15): enables, IPI with SH3GL2 PMID:10531379; IPI with SNX9 PMID:10531379
- ADAM9 (ADAM metallopeptidase domain 9): enables, IPI with SH3GL2 PMID:10531379; IPI with SNX9 PMID:10531379; ISS PMID:8647900
- AFAP1L2 (actin filament associated protein 1 like 2): enables, IPI with SRC PMID:17412687
- AKAP5 (A-kinase anchoring protein 5): enables, IPI with UniProtKB:P31016 PMID:10939335
- CABYR (calcium binding tyrosine phosphorylation regulated): enables, NAS PMID:11820818
- CBL (Cbl proto-oncogene): enables, IPI with UniProtKB:Q62417 PMID:9447983; IEA
- CBLC (Cbl proto-oncogene C): enables, IDA PMID:10362357
- CD2AP (CD2 associated protein): enables, IPI with BCAR1 PMID:10339567
- CD3E (CD3 epsilon subunit of T-cell receptor complex): enables, IPI with NCK2 PMID:12110186; IPI with NCK1 PMID:12110186
- CRB3 (crumbs cell polarity complex component 3): enables, IPI with MPP7 PMID:17332497
- CRK (CRK proto-oncogene, adaptor protein): enables, IPI with ABL1 PMID:12384576
- CYBA (cytochrome b-245 alpha chain): enables, IPI with NCF1 PMID:7938008
- DAB2IP (DAB2 interacting protein): enables, IDA PMID:19033661
- DNM2 (dynamin 2): enables, IDA PMID:18388313
- DPYSL3 (dihydropyrimidinase like 3): enables, ISS; IEA
- DRD4 (dopamine receptor D4): enables, IDA PMID:9843378
- ELMO1 (engulfment and cell motility 1): enables, IPI with HCK PMID:12029088
- ESPN (espin): enables, ISS PMID:12598619
- EVL (Enah/Vasp-like): enables, IEA; ISS
- GPX1 (glutathione peroxidase 1): enables, IPI with ABL1 PMID:12893824; IPI with ABL2 PMID:12893824
- GRB2 (growth factor receptor bound protein 2): enables, IDA PMID:19509291
- KHDRBS1 (KH RNA binding domain containing, signal transduction associated 1): enables, IDA (has input FYN; has input LCK) PMID:9045636; IEA
- LANCL1 (LanC like glutathione S-transferase 1): enables, IPI with UniProtKB:Q08509 PMID:19528316
- MAPK15 (mitogen-activated protein kinase 15): enables, NAS PMID:11875070
- MAPT (microtubule associated protein tau): enables, IPI with FYN PMID:9763511; IPI with SRC PMID:9763511
- MICAL1 (microtubule associated monooxygenase, calponin and LIM domain containing 1): enables, IPI with NEDD9 PMID:11827972
- MYPN (myopalladin): enables, IPI with NEBL PMID:11309420
- NCF1 (neutrophil cytosolic factor 1): enables, IPI with NCF1 PMID:7938008; IPI with NCF2 PMID:7938008
- NOXA1 (NADPH oxidase activator 1): enables, IPI with SH3PXD2A PMID:19755710
- PLSCR1 (phospholipid scramblase 1): enables, IDA PMID:11390389
- PRKN (parkin RBR E3 ubiquitin protein ligase): enables, TAS PMID:23626584
- PTPN12 (protein tyrosine phosphatase non-receptor type 12): enables, IPI with BCAR1 PMID:9285683
- RAD9A (RAD9 checkpoint clamp component A): enables, IPI with ABL1 PMID:11971963
- REPS1 (RALBP1 associated Eps domain containing 1): enables, IPI with AMPH PMID:20946875
- RUFY1 (RUN and FYVE domain containing 1): enables, IPI with EPHA3 PMID:11877430; IEA
- RUFY2 (RUN and FYVE domain containing 2): enables, IPI with EPHA3 PMID:11877430; IEA
- SGIP1 (SH3GL interacting endocytic adaptor 1): enables, IPI with AMPH PMID:20946875; IPI with ITSN1 PMID:20946875
- SHANK1 (SH3 and multiple ankyrin repeat domains 1): enables, ISS; IEA
- SKAP1 (src kinase associated phosphoprotein 1): enables, TAS PMID:11909961
- SOCS7 (suppressor of cytokine signaling 7): enables, NAS PMID:9344857
- WAS (WASP actin nucleation promoting factor): enables, IPI with UniProtKB:Q19253 PMID:19798448; IPI with FNBP1L PMID:19798448; IPI with UniProtKB:Q9XUS7 PMID:19798448; IPI with PLCG1 PMID:8892607; 4 more
- WASF2 (WASP family member 2): enables, IPI with FNBP1L PMID:19798448
- WIPF1 (WAS/WASL interacting protein family member 1): enables, IPI with FNBP1L PMID:19798448

Genes annotated directly: enables, IEA (14):
- ACP1 (acid phosphatase 1)
- ARHGAP31 (Rho GTPase activating protein 31)
- CTTNBP2 (cortactin binding protein 2)
- EFS (embryonal Fyn-associated substrate)
- ERRFI1 (ERBB receptor feedback inhibitor 1)
- FMN1 (formin 1)
- HCLS1 (hematopoietic cell-specific Lyn substrate 1)
- HIP1R (huntingtin interacting protein 1 related)
- KHDRBS2 (KH RNA binding domain containing, signal transduction associated 2)
- OSTF1 (osteoclast stimulating factor 1)
- PTPN6 (protein tyrosine phosphatase non-receptor type 6)
- SOS1 (SOS Ras/Rac guanine nucleotide exchange factor 1)
- UVRAG (UV radiation resistance associated)
- VASP (vasodilator stimulated phosphoprotein)

Genes annotated directly: enables, ISS (4):
ARHGAP27, CNTNAP1, PTPN22, SHANK3

Identifier: GO:0017124
Parent terms: is a protein domain specific binding
